Organism: Homo sapiens
Source: Harmonizome dataset Reactome Pathways 2014
Set type: pathway

Genes (30):
- UBB (ubiquitin B)
- DLL1 (delta like canonical Notch ligand 1)
- MIB1 (MIB E3 ubiquitin protein ligase 1)
- DLL4 (delta like canonical Notch ligand 4)
- DTX4 (deltex E3 ubiquitin ligase 4)
- ADAM17 (ADAM metallopeptidase domain 17)
- JAG1 (jagged canonical Notch ligand 1)
- DTX1 (deltex E3 ubiquitin ligase 1)
- ARRB1 (arrestin beta 1)
- APH1A (aph-1A gamma-secretase subunit)
- UBC (ubiquitin C)
- NEURL1 (neuralized E3 ubiquitin protein ligase 1)
- JAG2 (jagged canonical Notch ligand 2)
- DLK1 (delta like non-canonical Notch ligand 1)
- NOTCH1 (notch receptor 1)
- DTX2 (deltex E3 ubiquitin ligase 2)
- ITCH (itchy E3 ubiquitin protein ligase)
- UBA52 (ubiquitin A-52 residue ribosomal protein fusion product 1)
- NEURL1B (neuralized E3 ubiquitin protein ligase 1B)
- PSEN2 (presenilin 2)
- RPS27A (ribosomal protein S27a)
- NCSTN (nicastrin)
- NUMB (NUMB endocytic adaptor protein)
- ARRB2 (arrestin beta 2)
- DNER (delta/notch like EGF repeat containing)
- APH1B (aph-1B gamma-secretase subunit)
- PSENEN (presenilin enhancer, gamma-secretase subunit)
- ADAM10 (ADAM metallopeptidase domain 10)
- MIB2 (MIB E3 ubiquitin protein ligase 2)
- CNTN1 (contactin 1)

Set: Activated NOTCH1 Transmits Signal to the Nucleus
Link: http://www.reactome.org/PathwayBrowser/#/R-HSA-2122948
